# BROMPHENIRAMINE

Organism: Homo sapiens
Source: DSigDB
Evidence: approved drug, PubChem bioassay activity

Targets (1):
- KCNH2 (potassium voltage-gated channel subfamily H member 2): IC50 0.89125 uM
